Gene list: MODULE_505
Species: Homo sapiens
Database: MSigDB 2026.2.Hs, cancer modules
Description: Steroid hormone and heme metabolism.
Exact source: module_505

Members (16):
CYP11B2, DCT, DDT, HEMK2, HSD11B1, HSD17B1, HSD17B4, HSD17B7, SRD5A2, SULT1E1, TYR, TYRP1, UGT2B10, UGT2B15, UGT2B4, UGT2B7
